ISOSORBIDE
Homo sapiens, Probes & Drugs

Targets (5):
- GUCY1B1 (guanylate cyclase 1 soluble subunit beta 1): activator
- THRB (thyroid hormone receptor beta): biochemical pActivity 7.4
- GUCY1A1 (guanylate cyclase 1 soluble subunit alpha 1): activator
- GUCY1A2 (guanylate cyclase 1 soluble subunit alpha 2): activator
- GUCY1B2 (guanylate cyclase 1 soluble subunit beta 2 (pseudogene)): activator
